Organism: Homo sapiens
Source: miEAA, GO Annotations indirect mature

microRNAs (121):
- hsa-miR-8072
- hsa-miR-4270
- hsa-miR-122b-3p
- hsa-miR-6815-3p
- hsa-miR-548z
- hsa-miR-1236-3p
- hsa-miR-7851-3p
- hsa-miR-3613-3p
- hsa-miR-1229-3p
- hsa-miR-4739
- hsa-miR-4650-3p
- hsa-miR-320a-3p
- hsa-miR-455-3p
- hsa-let-7d-5p
- hsa-miR-6751-5p
- hsa-miR-524-3p
- hsa-miR-3620-3p
- hsa-miR-3065-3p
- hsa-miR-6769b-5p
- hsa-miR-6871-3p
- hsa-miR-21-3p
- hsa-miR-637
- hsa-miR-548ac
- hsa-miR-6813-3p
- hsa-miR-1296-5p
- hsa-let-7f-5p
- hsa-miR-1909-3p
- hsa-miR-541-3p
- hsa-miR-1287-3p
- hsa-miR-210-3p
- hsa-miR-892c-3p
- hsa-miR-4693-5p
- hsa-miR-4708-3p
- hsa-miR-4773
- hsa-miR-6507-3p
- hsa-miR-7110-5p
- hsa-miR-485-5p
- hsa-miR-196a-5p
- hsa-miR-4676-3p
- hsa-miR-4456
- hsa-let-7a-5p
- hsa-miR-548h-3p
- hsa-miR-149-5p
- hsa-miR-2681-5p
- hsa-miR-548as-3p
- hsa-miR-4496
- hsa-miR-181b-5p
- hsa-miR-6752-5p
- hsa-miR-16-5p
- hsa-miR-490-3p
- hsa-let-7b-5p
- hsa-miR-6831-5p
- hsa-miR-8485
- hsa-miR-5089-5p
- hsa-miR-125b-5p
- hsa-miR-877-3p
- hsa-miR-432-5p
- hsa-miR-6809-5p
- hsa-miR-4484
- hsa-let-7e-5p
- hsa-miR-6838-3p
- hsa-miR-4766-3p
- hsa-miR-548p
- hsa-miR-4458
- hsa-miR-548bb-3p
- hsa-miR-3188
- hsa-let-7i-5p
- hsa-miR-92a-2-5p
- hsa-miR-7-5p
- hsa-miR-525-3p
- hsa-miR-6722-3p
- hsa-miR-193b-3p
- hsa-miR-6836-5p
- hsa-miR-9-5p
- hsa-miR-6851-5p
- hsa-miR-615-3p
- hsa-miR-1321
- hsa-miR-98-5p
- hsa-miR-581
- hsa-miR-766-3p
- hsa-miR-3960
- hsa-miR-6803-5p
- hsa-miR-6769a-5p
- hsa-miR-4443
- hsa-miR-548d-3p
- hsa-miR-6835-5p
- hsa-miR-6852-5p
- hsa-miR-4455
- hsa-miR-1283
- hsa-miR-92a-3p
- hsa-miR-3119
- hsa-miR-6515-5p
- hsa-miR-6132
- hsa-miR-6884-5p
- hsa-miR-2467-5p
- hsa-miR-654-5p
- hsa-miR-4320
- hsa-miR-4756-5p
- hsa-miR-5003-5p
- hsa-miR-10a-5p
- hsa-miR-4654
- hsa-miR-3689d
- hsa-miR-4500
- hsa-miR-1205
- hsa-miR-484
- hsa-let-7g-5p
- hsa-miR-128-3p
- hsa-miR-222-3p
- hsa-miR-4467
- hsa-miR-4441
- hsa-miR-4769-5p
- hsa-miR-30d-5p
- hsa-miR-6754-5p
- hsa-miR-383-3p
- hsa-miR-3975
- hsa-let-7c-5p
- hsa-miR-504-5p
- hsa-miR-744-5p
- hsa-miR-452-5p
- hsa-miR-6842-5p
- hsa-miR-3927-3p

microRNA set: establishment of mitotic spindle localization (GO:0040001)
